Organism: Mus musculus (genes given as human orthologs)
Source: Harmonizome dataset MPO Gene-Phenotype Associations
Set type: phenotype
Association: gene-phenotype associations from phenotyping studies of knockout mice
Measurement: association by various assays depending on phenotype

Genes (114):
SLC6A19, CTHRC1, MGAT4A, FABP4, DBH, HTR2C, PRLH, NOS1, PPP1R3C, PDPK1, CD38, SOCS2, HMGA1, STXBP3, ANKRD26, RPS6KA3, LDLR, LRP5, THRA, IRS2, SH2B1, SIM1, CPT1C, ESR1, NCOR2,
SLC6A6, TBC1D4, CTF1, WDTC1, MLXIPL, CPE, CAVIN1, CLOCK, ADIPOR1, DDIT3, HRH3, GRM8, PPARGC1B, KMT2B, SERPINA12, GPAM, PREX2, PIK3CA, COL5A3, WRN, HADHA, POMC, CREBBP, CEP19, LIPE,
TRIB1, GCKR, KDM3A, IRS1, MSTN, PIK3CB, SESN2, AGAP2, ZEB1, ANGPTL6, STX4, LNPEP, STEAP4, CAV1, IL1R1, NOS3, ASIP, CORT, TLR5, LMNA, LIPA, PRKAA2, GYS2, AGPAT2, RAPGEF3,
PDE3B, SLC2A4, ADIPOQ, LEPR, PRKCI, LCMT1, TERF2IP, PPARA, ALMS1, LEP, FFAR4, APOC3, GCK, PRLHR, NCOA3, PNLIP, PLSCR3, CSPG4, FOXO1, SIRT3, CEACAM1, OSMR, INS, NQO1, NCOA5,
ADRA1B, BGLAP, GNAS, AKT2, BSCL2, PRKAB2, LPIN1, INSR, CYP19A1, ADIPOR2, CRH, ALX3, PPP1R3A, PPARG

Gene set: insulin resistance
diminished effectiveness of insulin in lowering plasma glucose levels (Experimental Factor Ontology, EFO_0002614)
Link: http://www.informatics.jax.org/searches/Phat.cgi?id=MP:0005331
